Organism: Homo sapiens
Source: Harmonizome dataset GO Biological Process Annotations
Set type: biological process
Association: gene-biological process associations from curated gene annotations
Measurement: association by literature curation

Genes (13):
- AGT (angiotensinogen)
- AGTR2 (angiotensin II receptor type 2)
- AVPR1A (arginine vasopressin receptor 1A)
- DRD2 (dopamine receptor D2)
- DRD3 (dopamine receptor D3)
- EDN1 (endothelin 1)
- EDNRB (endothelin receptor type B)
- KNG1 (kininogen 1)
- NPPB (natriuretic peptide B)
- NPR1 (natriuretic peptide receptor 1)
- OXT (oxytocin/neurophysin I prepropeptide)
- TAC1 (tachykinin precursor 1)
- TACR1 (tachykinin receptor 1)

Gene list: positive regulation of renal sodium excretion
Any process that increases the amount of sodium excreted in urine over a unit of time. (Gene Ontology, GO_0035815)
Link: http://amigo.geneontology.org/amigo/term/GO:0035815
